Relations of Homo sapiens KCTD11 in curated interaction databases, through Pathway Commons

KCTD11 interacts with CEP97 (BioGRID) [PMID 30404837]; CTNNB1 (BioGRID) [PMID 34453479]; CUL3 (BioGRID) [PMID 20081843, 21237243, 25974686]; HDAC1 (BioGRID) [PMID 20081843]; KCTD21 (IntAct) [PMID 21472142]; KCTD6 (IntAct/BioGRID) [PMID 21472142, 33961781]; USP21 (BioGRID) [PMID 27621083].
KCTD11 is in a complex with CUL3 (CORUM) [PMID 25974686].